immune system process
Homo sapiens, miEAA, miRPathDB GO Biological process mature

microRNAs (83):
hsa-miR-1-3p hsa-miR-101-3p hsa-miR-106a-5p hsa-miR-106b-5p hsa-miR-1181 hsa-miR-124-3p hsa-miR-125a-5p hsa-miR-125b-1-3p hsa-miR-125b-5p hsa-miR-126-3p hsa-miR-128-3p hsa-miR-1296-5p hsa-miR-130a-3p hsa-miR-130b-3p hsa-miR-133a-3p hsa-miR-133b hsa-miR-135a-5p hsa-miR-138-5p hsa-miR-139-5p hsa-miR-145-5p hsa-miR-146a-5p hsa-miR-148a-3p hsa-miR-148b-3p hsa-miR-152-3p hsa-miR-155-5p
hsa-miR-15a-5p hsa-miR-15b-5p hsa-miR-16-5p hsa-miR-17-5p hsa-miR-184 hsa-miR-18a-5p hsa-miR-195-5p hsa-miR-196b-5p hsa-miR-199a-5p hsa-miR-19a-3p hsa-miR-200a-3p hsa-miR-200b-3p hsa-miR-200c-3p hsa-miR-204-5p hsa-miR-205-5p hsa-miR-206 hsa-miR-20a-5p hsa-miR-21-5p hsa-miR-214-3p hsa-miR-218-5p hsa-miR-22-3p hsa-miR-221-3p hsa-miR-223-3p hsa-miR-23a-3p hsa-miR-23b-3p
hsa-miR-25-3p hsa-miR-26b-5p hsa-miR-27a-3p hsa-miR-27b-3p hsa-miR-29a-3p hsa-miR-29b-3p hsa-miR-30a-5p hsa-miR-30b-5p hsa-miR-30c-5p hsa-miR-30d-5p hsa-miR-30e-5p hsa-miR-31-5p hsa-miR-320c hsa-miR-33b-5p hsa-miR-34a-5p hsa-miR-34b-5p hsa-miR-34c-5p hsa-miR-376c-3p hsa-miR-378a-3p hsa-miR-429 hsa-miR-451a hsa-miR-494-3p hsa-miR-497-5p hsa-miR-543 hsa-miR-582-5p
hsa-miR-605-3p hsa-miR-6716-3p hsa-miR-6755-3p hsa-miR-9-3p hsa-miR-9-5p hsa-miR-92a-3p hsa-miR-93-5p hsa-miR-96-5p
